# response to folic acid

Organism: Mus musculus
Source: Gene Ontology annotations
Aspect: biological process
Evidence codes: IDA direct assay; IEA electronic annotation; IMP mutant phenotype; ISO sequence orthology

Any process that results in a change in state or activity of a cell or an organism (in terms of movement, secretion, enzyme production, gene expression, etc.) as a result of a folic acid stimulus.

Genes annotated directly (4):
- Bche (butyrylcholinesterase): involved in, ISO; IEA
- Cbs (cystathionine beta-synthase): acts upstream of or within, IMP PMID:10993757
- Lrp6 (low density lipoprotein receptor-related protein 6): acts upstream of or within, IMP PMID:17050573
- Nfkbiz (nuclear factor of kappa light polypeptide gene enhancer in B cells inhibitor, zeta): involved in, IDA PMID:26776679

Genes annotated directly: involved in, IEA (6):
- Ascl1 (achaete-scute family bHLH transcription factor 1)
- Eef2 (eukaryotic translation elongation factor 2)
- Gpx1 (glutathione peroxidase 1)
- Hspa9 (heat shock protein family A (Hsp70) member 9)
- Mthfr (methylenetetrahydrofolate reductase)
- Zfp354a (zinc finger protein 354A)

Further genes annotated to more specific terms (2):
Folr1, Folr2

Identifier: GO:0051593
Synonyms: cellular response to folate; cellular response to vitamin B9
Parent terms: is a response to vitamin; is a response to nitrogen compound; is a response to oxygen-containing compound
Child terms with annotated genes: cellular response to folic acid (2)
